Organism: Homo sapiens
Source: Harmonizome dataset GWASdb SNP-Phenotype Associations
Set type: phenotype
Association: gene-phenotype associations by manual GWAS curation
Measurement: genetic association by data aggregation from genome-wide association and other genetic association studies

Genes (362):
ACKR1, NPRL3, GGT1, HK1, TMPRSS6, LUC7L, SLC22A12, NRXN2, CCND3, FN3KRP, SLC2A9, G6PD, GCK, HFE, SH2B3, ABCB11, PRKAG2, HBBP1, LIPC, RCL1, PSMD3, ABCG2, ALPL, PRKCE, PNPLA3,
GP1BA, MARCHF8, CDKAL1, ANK1, GCDH, GCKR, GPLD1, CAPN15, THPO, BCL11A, SLC14A2, FAM234A, TNFRSF13B, THRB, G6PC2, TIMM23, ALDH2, MYO9B, DOCK7, HBA1, DENND4A, TMEM79, SPTA1, ATP11AUN, BRAP,
SYNPO, SAMM50, CRIPT, UBE2L3, WDR72, CDK6, YKT6, XPO7, TERT, RPS11, MPST, LRP2, ABO, TYMP, CCDC162P, SLC30A8, ATP6V1E2, ATP2B4, TCF7L2, TFR2, CETP, BAZ1B, MMP26, ITGA4, SCN2B,
GALP, TNFRSF11A, NCAPH2, SLIT3, CMTM8, EPO, MMP25, SMAD1, SULT1C5P, HPCAL1, ALX4, SGCZ, NTMT1, IFTAP, UBN1, MAEL, LOC643339, PPL, EPAS1, PSD3, OCA2, LINC02389, PNMA2, CTNND2, HGF,
PDGFRL, PIGF, MGAT5, SDHAP3, GYPC, OLAH, NUDT8, MSRB3, NRXN3, UNC13A, CAMKMT, GRXCR1, CAB39L, GALNS, TCF7L1, USH2A, ASPDH, MARCHF1, CAMK2D, WDR7, CACNA1C, GRAMD1B, PTGES, NFASC, NUP35,
PARVB, PRDM16, RYR2, ASTN2, BABAM2, CEP128, BANK1, ADH4, UNQ6494, ABCA1, CSF3R, FSTL4, ARHGAP15, IFNGR1, PALLD, CHADL, OTULIN, DTHD1, SLC38A7, NOSTRIN, AGAP1, PAX9, L3MBTL2, PACRG, CSMD1,
MTUS1, RBFOX1, PPP2R2C, PPM1H, RGS21, DUSP19, TBX10, KCNK17, ASB2, DMRT1, MBNL2, PCCA, DLG2, MYO3B, LOC339529, PHTF2, CD200R1, APOC1, EXT2, SEZ6L, CLVS1, GRIK2, PPFIBP2, WNT3, WDPCP,
TRHDE, CWC22, DNER, OTX2-AS1, MYRIP, CRTAC1, NRG3, DAO, OSBPL6, MDGA2, C8B, ZNF652, MECOM, SERGEF, GLDC, SULT1C4, RETREG1, CASP3, NDST4, NELL1, LINC00578, ACVR1B, OR2L13, ZDHHC19, IGF2BP3,
TAFA5, DGKB, FXYD1, NBEA, CLSTN2, PTPRD, TNIK, TBCA, OTOG, SLC25A37, SLC16A9, NRIP1, DPYSL2, EPHA7, LHPP, CFAP251, LOC400682, CPAMD8, NPM2, ARSB, KCNQ3, FAM171A1, GLYR1, AVL9, EP300,
CTBP2, HDAC4, THSD4, PRAMEF12, NCOA1, ITGA9, ATP6V1B2, SYT17, RTF2, ENTPD3, CEP63, ANP32CP, ANO6, FBLN2, TPM4, GPC6, FRMD4A, DHRS3, LOC100507424, NRXN1, SH3BP5, ZBP1, WWC1, LOC643770, ATXN8OS,
ZAN, ITGA8, ADH7, TIMP3, PRICKLE2, LARGE1, PIGB, CCDC138, DUOXA1, CEMIP2, LIMCH1, PLXNA4, NAV2, LOC100128714, RFC2, DPP8, PTPRM, COL26A1, IQSEC3, RNF212, PDE10A, GBE1, TDO2, HACE1, FOCAD,
FXYD3, ABCB1, DSCAML1, CTNNA2, MYO19, TMEM201, IGF1R, RIMS1, TCP11, DUOX2, CAPN2, FSTL5, GSDMC, OSBPL5, GLIS3, LTA, CFAP47, TLL1, MAP7, MCTP2, MAK, KDM4B, STK40, ZNF804B, DAB1,
ABCA13, WWOX, NT5DC3, AKAP12, GRIA4, TMEM132D, CDCP1, GABBR2, KALRN, MKKS, SMARCA2, PDE4D, UBTD1, DAGLB, CNOT1, ZBTB20, RAB27A, DEPDC1B, KCNH5, SLC45A2, NFATC4, CRPPA, ARL15, SOCS5, MINDY4,
FREM2, RPL34, PDE7B, FAT3, FAM161A, ITPR2, DTX3L, CFH, FGFR2, URB1, C5, B3GAT2, ADRA1A, SLC4A7, RANGAP1, MYB, NUDT3, PHF21B, WHRN, ASRGL1, SORD, SGCD, CDH22, TRAPPC9, SLC17A3,
MOV10L1, POU2F3, CCT4, ALG6, TFRC, RNF181, MLX, HLTF, SCN7A, PLA2G4C, QSER1, USP53

Gene set: abnormal hemoglobin
Anomaly in the level or the function of hemoglobin, the oxygen-carrying protein of erythrocytes. (Human Phenotype Ontology, HP_0011902)
Link: http://jjwanglab.org/gwasdb/gwasdb2/gwasdb2/go_trait/HP:0011902
